phospholipid homeostasis (GO:0055091)
Rattus norvegicus, miEAA, GO Annotations indirect mature

microRNAs (1):
rno-miR-192-5p
